hindbrain neural plate
Danio rerio, FishEnrichr library Anatomy GeneRIF

Set type: genes linked to the term through PubMed papers that mention both

Genes (25):
192346, cdx4, dmd, dtnba, egr2b, epb41l5, gbx1, gli1, gli2a, gsk3ba, her8a, hes3, htt, irx1b, irx4a, irx7, lgr4, lgr6, lhx2b, lhx9, meis1b, mib1, wnt8a, zic1, zic4
